# pepck

Organism: Homo sapiens
Source: Harmonizome dataset GeneRIF Biological Term Annotations
Set type: biological term
Association: gene-biological term associations from literature-supported statements describing functions of genes
Measurement: association by literature curation

Genes (17):
- HDAC1 (histone deacetylase 1)
- INS (insulin)
- AMPD2 (adenosine monophosphate deaminase 2)
- PRKAB1 (protein kinase AMP-activated non-catalytic subunit beta 1)
- TNF (tumor necrosis factor)
- NR1D1 (nuclear receptor subfamily 1 group D member 1)
- HNRNPD (heterogeneous nuclear ribonucleoprotein D)
- PCK2 (phosphoenolpyruvate carboxykinase 2, mitochondrial)
- STAT5B (signal transducer and activator of transcription 5B)
- FOXA2 (forkhead box A2)
- CEBPA (CCAAT enhancer binding protein alpha)
- CEBPB (CCAAT enhancer binding protein beta)
- PCK1 (phosphoenolpyruvate carboxykinase 1)
- HNF4A (hepatocyte nuclear factor 4 alpha)
- G6PC1 (glucose-6-phosphatase catalytic subunit 1)
- APOA4 (apolipoprotein A4)
- NR0B2 (nuclear receptor subfamily 0 group B member 2)
